# Mediastinal lymphadenopathy

Organism: Homo sapiens
Source: Human Phenotype Ontology gene annotations

Swelling of lymph nodes within the mediastinum, the central compartment of the thoracic cavities that contains the heart and the great vessels, the esophagus, and trachea and other structures including lymph nodes.

Genes with this phenotype in their diseases (36):
- PTCRA (pre T cell antigen receptor alpha): immunodeficiency 126, susceptibility to (OMIM:620931, 1/1)
- RASGRP1 (RAS guanyl releasing protein 1): immunodeficiency 64 (OMIM:618534, 2/2)
- TERT (telomerase reverse transcriptase): pulmonary fibrosis and/or bone marrow failure, Telomere-related, 1 (OMIM:614742, 15/51)
- HLA-DRB1 (major histocompatibility complex, class II, DR beta 1): Giant cell arteritis (ORPHA:397, occasional); sarcoidosis (OMIM:181000); Follicular lymphoma (ORPHA:545, very frequent)
- NCF2 (neutrophil cytosolic factor 2): granulomatous disease, chronic, autosomal recessive, cytochrome b-positive, type 2 (OMIM:233710, 1/1); Chronic granulomatous disease (ORPHA:379, very frequent)
- IRF4 (interferon regulatory factor 4): Whipple disease (ORPHA:3452, very frequent)
- HLA-DPB1 (major histocompatibility complex, class II, DP beta 1): Chronic beryllium disease (ORPHA:133, occasional)
- PRKCD (protein kinase C delta): autoimmune lymphoproliferative syndrome, type III caused by mutation in PRKCD (OMIM:615559, 1/1)
- P4HA2 (prolyl 4-hydroxylase subunit alpha 2): Giant cell arteritis (ORPHA:397, occasional)
- AGR2 (anterior gradient 2, protein disulphide isomerase family member): respiratory infections, recurrent, and failure to thrive with or without diarrhea (OMIM:620233, 1/13)
- NCF4 (neutrophil cytosolic factor 4): Chronic granulomatous disease (ORPHA:379, very frequent)
- NCF1 (neutrophil cytosolic factor 1): Chronic granulomatous disease (ORPHA:379, very frequent)
- SDHC (succinate dehydrogenase complex subunit C): Carney triad (ORPHA:139411, frequent)
- BCL2 (BCL2 apoptosis regulator): Follicular lymphoma (ORPHA:545, very frequent)
- CYBC1 (cytochrome b-245 chaperone 1): Chronic granulomatous disease (ORPHA:379, very frequent)
- BIRC3 (baculoviral IAP repeat containing 3): MALT lymphoma (ORPHA:52417, occasional)
- FOXP1 (forkhead box P1): MALT lymphoma (ORPHA:52417, occasional)
- MALT1 (MALT1 paracaspase): MALT lymphoma (ORPHA:52417, occasional)
- BCL10 (BCL10 immune signaling adaptor): MALT lymphoma (ORPHA:52417, occasional)
- HLA-B (major histocompatibility complex, class I, B): Giant cell arteritis (ORPHA:397, occasional)
- PIK3CG (phosphatidylinositol-4,5-bisphosphate 3-kinase catalytic subunit gamma): immunodeficiency 97 with autoinflammation (OMIM:619802, 1/1)
- MAGT1 (magnesium transporter 1): X-linked immunodeficiency with magnesium defect, Epstein-Barr virus infection and neoplasia (OMIM:300853, 1/1)
- CYBB (cytochrome b-245 beta chain): Chronic granulomatous disease (ORPHA:379, very frequent)
- CD4 (CD4 molecule): Whipple disease (ORPHA:3452, very frequent)
- IGH (immunoglobulin heavy locus): MALT lymphoma (ORPHA:52417, occasional); Follicular lymphoma (ORPHA:545, very frequent)
- CYBA (cytochrome b-245 alpha chain): Chronic granulomatous disease (ORPHA:379, very frequent)
- EIF2AK4 (eukaryotic translation initiation factor 2 alpha kinase 4): Pulmonary capillary hemangiomatosis (ORPHA:199241, frequent); pulmonary venoocclusive disease 2 (OMIM:234810, 11/16)
- BCL6 (BCL6 transcription repressor): Follicular lymphoma (ORPHA:545, very frequent)
- WT1 (WT1 transcription factor): Desmoplastic small round cell tumor (ORPHA:83469, frequent)
- TRAF3 (TNF receptor associated factor 3): immunodeficiency 132B (OMIM:621096, 1/1)
- BTNL2 (butyrophilin like 2): sarcoidosis, susceptibility to, 2 (OMIM:612387)
- IRF1 (interferon regulatory factor 1): immunodeficiency 117 (OMIM:620668, 2/2)
- SDHA (succinate dehydrogenase complex flavoprotein subunit A): Carney triad (ORPHA:139411, frequent)
- EWSR1 (EWS RNA binding protein 1): Desmoplastic small round cell tumor (ORPHA:83469, frequent)
- PTPN22 (protein tyrosine phosphatase non-receptor type 22): Giant cell arteritis (ORPHA:397, occasional)
- SDHB (succinate dehydrogenase complex iron sulfur subunit B): Carney triad (ORPHA:139411, frequent)

Identifier: HP:0100721
Synonyms: Swollen lymph nodes in center of chest; Swollen lymph nodes in centre of chest
Parent terms: is a Lymphadenopathy; is a Abnormal mediastinum morphology
